# Single cell expression cluster 23: Elongating spermatids - Sperm cell metabolism & fertilization

Organism: Homo sapiens
Source: Human Protein Atlas

Genes (306):
ABHD1, ACAP1, ACSBG2, ADO, AK6, ALG3, ANKRD60, ARHGAP35, ARL4A, ARMS2, ARSA, ASIC3, ATPAF1, ATXN3L, AVPI1, AZIN2, BACE1, BBLN, BOD1L2, BPIFA3, BPIFB3, C16orf82, C1orf159, C1orf50, C1QL4,
C3orf22, C6orf120, C8orf48, C9orf43, CABS1, CANX, CARHSP1, CCDC169, CCDC169-SOHLH2, CCDC187, CCDC196, CCDC197, CCDC7, CCDC91, CCNY, CCNYL1B, CCSER2, CD200R1L, CDNF, CENPS-CORT, CENPU, CFAP410, CHID1, CIB1, CIB2,
CIMAP1D, CIMIP2C, CLPB, CLPX, CNTF, COL9A3, CPA5, CRAT, CRIP3, CRISP2, CSNK1G2, CUL4B, DCAF1, DCUN1D1, DDX20, DDX49, DGCR6, DGCR6L, DHX57, DMWD, DNAJC4, DPP7, DUS4L-BCAP29, DUSP15, DUSP18,
DVL3, DZIP1, ELOF1, ELP5, ENSG00000258674, ENSG00000259060, ENSG00000285982, ENSG00000287856, EPHA10, ETNK2, ETV2, FAAH, FAAP20, FAM217A, FAM246C, FAM76B, FANCM, FBXW5, FIBCD1, FKBP3, FKBP8, FNDC4, FOXL3, FSCB, FUNDC2,
GAB4, GALNTL5, GFUS, GIGYF2, GINM1, GNPAT, GORASP2, GPR108, GPR137, GPR45, GPS1, GSPT2, GSS, GTSF1, HBP1, HDAC11, HGH1, HGS, HSPA4L, HYAL3, IGLL1, IL13, ISG20L2, ITPKA, KLHL10,
KLK5, KNCN, KRT85, KRTAP5-7, LELP1, LIAT1, LMBR1L, LPIN1, LRRC51, LRRC56, LRRC71, LY6S, LYPD4, MAD2L2, MAP1S, MATCAP1, MCRIP2, MEIOC, METAP1, METTL22, MEX3D, MFF, MICOS13, MISFA, MLST8,
MOSPD3, MPC2, MRGBP, MROH7, MRPS7, MS4A13, MSANTD5, MTFR1L, MTMR2, MYL6B, NAA80, NABP2, NBR1, NDUFA9, NLRP7, NODAL, NSUN4, NT5C1B, NUP155, NUP35, NUPR2, OAZ3, ODF1, OPLAH, OR6B2,
OR7D4, OSGIN1, PAFAH1B1, PARD6A, PARP6, PCDHA12, PCSK4, PCYT2, PEDS1, PEX10, PGBDF, PGK2, PHKG2, PHOSPHO1, PKM, PLBD2, PLEKHA3, PLSCR2, POLD2, POLDIP2, POLR2D, POLR3H, PRADC1, PRKRA, PROCA1,
PRR30, PSMB11, PSMD6, PTDSS2, PTOV1, PTPMT1, RAD51D, RANGAP1, REEP6, RESP18, RETREG2, RGS22, RMND5B, RNASE11, RNF138, RNF32, RNF38, RNF44, RSPH10B2, RTL6, S1PR2, SAXO5, SCAF1, SHARPIN, SLAIN2,
SLC22A14, SLC25A39, SLC25A46, SLC2A8, SLC35A4, SLC38A7, SLC39A13, SLFNL1, SMCP, SMG9, SMIM47, SMKR1, SORBS3, SPATA12, SPATA18, SPATA3, SPEM2, SPRR4, SPZ1, SRP54, ST7L, STARD6, STPG1, STPG3, TAS2R1,
TBATA, TENT5C, TEX26, TEX44, TIGD6, TIPE1, TMEM210, TMEM222, TMEM31, TMEM91, TMEM95, TP53I11, TPD52L3, TPGS2, TPP2, TPPP2, TREH, TRMT2A, TSC1, TSPAN6, TSPYL5, TSSK2, TSSK3, TSSK6, TTC16,
TTLL6, UBA5, UBE2N, UBE2NL, UBE2U, UBL4B, UBL7, UBQLN3, UBQLNL, UBXN6, USH1G, USP30, VANGL1, VRK3, VTI1B, VWA3B, WASF1, WASHC3, WBP2NL, WDR83, ZBTB26, ZCCHC13, ZDHHC19, ZFAND4, ZHX1,
ZNF496, ZNF573, ZNF628, ZNF653, ZNF688, ZNHIT2
